Set: protein ADP-ribosylation (GO:0006471)
Species: Danio rerio
Database: FishEnrichr library GO Biological Process GeneRIF Predicted zscore
Set type: genes predicted for the term from their co-expression with genes already linked to it

Genes (83):
akap12b apela arf1 aspm aurka bmp2b ccnd1 cdc25b cdkl1 cdkn1ca cenpw cep72 cfap298 cfap53 ctsk daw1 dcbld2 ddx39ab dkc1 dld dnaaf4 dpy30 drc4 dvl2 efemp2a
elavl1a elavl2 erbb2 esco2 fbl fgfr1a fn1a foxj1a fzd2 gar1 gpc4 hcfc1a hdac1 her8a hspg2 ift54 kdm6ba kdm7aa kif17 kitlga lbx2 myh10 nes nipblb nusap1
pax3a pbx4 pdgfrb pias4a piwil2 prdm5 prpf8 quob rac1a racgap1 rarab runx1 ruvbl1 ruvbl2 ryk scube3 slc2a10 smarca4a smo snai1a snu13b snw1 sox11a sox19a sox3
ssrp1a sycp1 ttk vcp vwa2 wee1 wls yap1
